Organism: Homo sapiens
Source: GenCC gene-disease validity submissions

Genes (1):
- CD320 (CD320 molecule): limited (autosomal recessive, Ambry Genetics); definitive (autosomal recessive, ClinGen) PMID:18779389 PMID:20524213; limited (unknown, Labcorp Genetics (formerly Invitae)) PMID:2343097 PMID:20524213; limited (unknown, Laboratory for Molecular Medicine); 1 more

Disease: methylmalonic acidemia due to transcobalamin receptor defect
Identifier: MONDO:0013341
